Organism: Mus musculus
Source: Mouse Genome Informatics, Mammalian Phenotype annotations of single-gene genotypes

Genes whose perturbation gives this phenotype (5):
- Cxcr6 (C-X-C motif chemokine receptor 6): Cxcr6<tm1Lex>/Cxcr6<tm1Lex> PMID:17413002; Cxcr6<tm1Lex>/Cxcr6<+> PMID:17413002
- Ptch1 (patched 1): Ptch1<tm1Mps>/Ptch1<+> PMID:19147535; Ptch1<tm1Mps>/Ptch1<+> PMID:9262482; Ptch1<tm1Mps>/Ptch1<+> PMID:16260494; 3 more
- Trp53 (transformation related protein 53): Trp53<tm1Tyj>/Trp53<tm1Tyj> PMID:16260494
- Lig4 (ligase IV, DNA, ATP-dependent): Lig4<tm2.1Fwa>/Lig4<tm2.1Fwa> PMID:20133615
- Trim37 (tripartite motif-containing 37): Trim37<Gt(RRO307)Byg>/Trim37<Gt(RRO307)Byg> PMID:27044324

Phenotype: increased medulloblastoma incidence
greater than the expected number of a solid, cancerous tumor originating in the cerebellum of the brain and of primitive neuroectodermal origin, occurring in a specific population in a given time period
Identifier: MP:0006283
Parent terms: is a increased blastoma incidence; is a increased brain tumor incidence
